GO term: icosanoid transport
Species: Rattus norvegicus
Database: Gene Ontology annotations
Description: The directed movement of icosanoids into, out of or within a cell, or between cells, by means of some agent such as a transporter or pore. Icosanoids are unsaturated C20 fatty acids and skeletally related compounds.
Identifier: GO:0071715
Synonyms: eicosanoid transport
Parent terms: is a carboxylic acid transport
Child terms with annotated genes: prostaglandin transport (16); icosanoid secretion (29); leukotriene transport (6); sodium-independent icosanoid transport (1); arachidonate transport (25)
Aspect: biological process
Evidence codes: IEA electronic annotation

Genes annotated directly (1):
- Slc27a1 (solute carrier family 27 member 1): involved in, IEA

Further genes annotated to more specific terms (45):
Abcc1, Abcc10, Abcc2, Abcc3, Abcc4, Abcc6, Ace, Anxa1, Bdkrb2, Drd2, Drd3, Drd4, Kiss1r, Lep, Lhcgr, Nmb, Nmur2, Nos2, Oc90, Pla2g10, Pla2g12a, Pla2g12b, Pla2g2a, Pla2g2c, Pla2g2d,
Pla2g2e, Pla2g2f, Pla2g3, Pla2g4a, Pla2g4f, Pla2g5, Pnpla8, Proca1, Ptgs2, Slc22a1, Slc22a2, Slc22a22, Slc22a6, Slc22a7, Slc22a8, Slco1b2, Slco2a1, Slco2b1, Slco3a1, Slco4a1
